intracellularly gated calcium channel activity
Danio rerio, Gene Ontology annotations

Enables the transmembrane transfer of a calcium ion by a channel that opens when a specific intracellular ligand has been bound by the channel complex or one of its constituent parts.

Identifier: GO:0015278
Synonyms: calcium-release channel activity
Parent terms: is a intracellularly ligand-gated monoatomic ion channel activity; is a ligand-gated calcium channel activity
Child terms with annotated genes: inositol 1,4,5-trisphosphate-gated calcium channel activity (4); calcium-induced calcium release activity (5); NAADP-sensitive calcium-release channel activity (3)
Aspect: molecular function
Evidence codes: IEA electronic annotation

Genes annotated directly (2):
- ryr1a (ryanodine receptor 1a (skeletal)): enables, IEA
- ryr1b (ryanodine receptor 1b (skeletal)): enables, IEA

Further genes annotated to more specific terms (10):
mcoln3a, itpr3, itpr1a, ryr2a, ryr2b, mcoln3b, ryr3, itpr1b, mcoln1a, itpr2
